Organism: Drosophila melanogaster
Source: Alliance of Genome Resources disease annotations
Evidence codes: IEA electronic annotation

Associated genes (3):
- Eno (Enolase): marker via orthology, IEA based on ENO2 (Hsa)
- LpR1 (Lipophorin receptor 1): implicated via orthology, IEA based on LDLR (Hsa)
- LpR2 (Lipophorin receptor 2): implicated via orthology, IEA based on LDLR (Hsa)

Disease: migraine without aura
A migraine that is characterized by migraine headaches that are not accompanied by an aura.
Identifier: DOID:12783
Synonyms: Common Migraine; Common Migraines; MGOA
Parent terms: is a migraine
